snRNA binding
Bos taurus, Gene Ontology annotations

Binding to a small nuclear RNA (snRNA).

Identifier: GO:0017069
Synonyms: small nuclear RNA binding
Parent terms: is a RNA binding
Child terms with annotated genes: U6 snRNA binding (17); U1 snRNA binding (7); U2 snRNA binding (4); U4 snRNA binding (8); U4atac snRNA binding (3); U5 snRNA binding (2); U12 snRNA binding (1); U7 snRNA binding (2); 7SK snRNA binding (9)
Aspect: molecular function
Evidence codes: IBA biological aspect of ancestor; IEA electronic annotation; ISS sequence or structural similarity

Genes annotated directly (4):
- MEPCE (methylphosphate capping enzyme): enables, IBA
- TOE1 (target of EGR1, exonuclease): enables, ISS; IBA; IEA
- NCBP2 (nuclear cap binding protein subunit 2): enables, IEA; ISS
- SNRNP35 (small nuclear ribonucleoprotein U11/U12 subunit 35): enables, IBA

Genes annotated directly: enables, IEA (5):
CCNT1, CDK9, HEXIM1, GEMIN5, HEXIM2

Further genes annotated to more specific terms (37):
Bos taurus (cattle) U4 spliceosomal RNA (ENSBTAG00000044700.3), Bos taurus (cattle) U4 spliceosomal RNA (ENSBTAG00000044452.4), SNRPC, LARP7, LSM4, LOC112444378, LSM11, RNPC3, ISG20, LOC112442478, Bos taurus (cattle) U4 spliceosomal RNA (ENSBTAG00000044452.3), SNRPA1, DDX39B, LOC112442112, PRPF8, COIL, PAAF1, CELF3, LSM10, METTL16, PRPF4, CCNT2, RBM22, Bos taurus (cattle) U4 spliceosomal RNA (ENSBTAG00000043625.3), SF3B3,
SNU13, LOC112448176, Bos taurus (cattle) U4 spliceosomal RNA (ENSBTAG00000044700.2), Bos taurus (cattle) U4 spliceosomal RNA (ENSBTAG00000043625.2), SNRPA, SNRNP70, EFTUD2, SNRPB2, PRPF31, DDX21, LOC112447595, TUT1
